# Cornelia de Lange syndrome

Organism: Homo sapiens
Source: Alliance of Genome Resources disease annotations
Evidence codes: IAGP association of genotype and phenotype; IEA electronic annotation

A syndrome that is characterized by slow growth before and after birth, intellectual disability that is usually severe to profound, skeletal abnormalities involving the arms and hands, and distinctive facial features.

Associated genes (8):
- RAD21 (RAD21 cohesin complex component): implicated via orthology, IEA based on MCD1 (Sce), rad21a (Dre)
- SMC3 (structural maintenance of chromosomes 3): implicated via orthology, IEA based on smc3 (Dre)
- RAD21L1 (RAD21 cohesin complex component like 1): implicated via orthology, IEA based on MCD1 (Sce)
- PDS5A (PDS5 cohesin associated factor A): implicated via orthology, IEA based on Pds5a (Mmu)
- MAU2 (MAU2 sister chromatid cohesion factor): implicated, IAGP
- HDAC8 (histone deacetylase 8): implicated via orthology, IEA based on hdac8 (Dre)
- NIPBL (NIPBL cohesin loading factor): implicated, IAGP PMID:27125329; IAGP PMID:22353942 | implicated via orthology, IEA based on Nipped-B (Dme), nipblb (Dre)
- SMC1A (structural maintenance of chromosomes 1A): implicated via orthology, IEA based on smc1al (Dre)

Further genes annotated to more specific terms (3):
SMC1B, BRD4, REC8

Identifier: DOID:11725
Synonyms: BDLS; Brachmann De Lange syndrome; CDL; CDLS; de Lange's syndrome; de Lange syndrome
Parent terms: is a monogenic disease; is a chromosomal disease; is a intellectual disability; is a syndrome; is a Multiple Abnormalities
Child terms with annotated genes: Cornelia de Lange syndrome 6 (1); Cornelia de Lange syndrome 1 (1); Cornelia de Lange syndrome 2 (2); Cornelia de Lange syndrome 3 (1); Cornelia de Lange syndrome 4 (3); Cornelia de Lange syndrome 5 (1)
